# Cycloplegia

Organism: Homo sapiens
Source: Harmonizome dataset DISEASES Text-mining Gene-Disease Association Evidence Scores 2025
Set type: disease
Association: gene-disease associations from automated text-mining of biomedical literature
Measurement: association by text-mining

Genes (79):
AURKA, IRX6, IRX3, GNAT2, PDE6C, HRK, CNGB3, CNGA3, PDE6H, KCND2, PRSS56, GJD2, OPN4, SLC5A7, OPN5, AXL, RNMT, APLP2, OCA2, SCO2, KERA, PDE6G, ZC3H11B, ROBO3, CACNA1F,
KCNQ5, GPR143, CDK5RAP1, NDUFAF7, PHOX2A, LMBRD2, FAM81A, SLC66A2, NINL, VSX2, VSX1, PDE6A, NYX, EGR1, MAEA, KIF21A, ATF6, OPN1LW, LRMDA, SLC24A5, RHO, FOXE3, VIP, MMP2, PAX6,
RPRM, CHRM1, MROH1, RDH5, MTM1, TPRG1L, TGFB2, GTF3C3, ZIC2, TULP1, MPDU1, PRKAR2B, CHN1, MFRP, FRMPD1, SLC45A2, COL11A1, VIPR2, PDE6B, RASGRF1, RPE65, ZNF12, CHRNG, BEST1, GOT1,
HAS2, SLC39A5, CEP290, PAXBP1
